GNL3L (Homo sapiens): relations recorded in MSigDB transcription factor motif sets

GNL3L has its expression controlled by ELK1; GABPA; GABPB2.